Organism: Mus musculus
Source: Mouse Genome Informatics, Mammalian Phenotype annotations of single-gene genotypes

Genes whose perturbation gives this phenotype (3):
- Thbd (thrombomodulin): Thbd<tm1Wlr>/Thbd<tm2Rdr> PMID:11557684; Thbd<tm1Wlr>/Thbd<tm1Wlr> PMID:11557684
- Treml1 (triggering receptor expressed on myeloid cells-like 1): Treml1<tm1Mcvic>/Treml1<tm1Mcvic> PMID:19436112
- Yod1 (YOD1 deubiquitinase): Yod1<em1Smoc>/Yod1<em1Smoc> PMID:38789414

Phenotype: increased circulating D-dimer level
increased concentration in the blood of this fibrin degradation product (FDP), a small protein fragment present in the blood after a blood clot is degraded by fibrinolysis; elevations can occur as a result of thrombotic disease (such as deep-vein thrombosis, pulmonary embolism or disseminated intravascular coagulation), in vasoocclusive crisis of sickle cell anemia, in malignancies, and in surgery
Identifier: MP:0031083
Synonyms: elevated D-dimer level
Parent terms: is a increased circulating protein level; is a abnormal circulating D-dimer level
